Compound: 8-HYDROXYQUINOLINE
Species: Homo sapiens
Database: DSigDB
Evidence: text mining of abstracts

Genes named with it (1):
- MAOB (monoamine oxidase B): PMID 22426424, 22426424, 24813882, 22446839, 24359498
